Organism: Rattus norvegicus
Source: Rat Genome Database disease ontology annotations
Evidence codes: ISO sequence orthology

Genes annotated directly (4):
- Huwe1 (HECT, UBA and WWE domain containing E3 ubiquitin protein ligase 1): ISO from ClinVar PMID:25741868
- Otud7a (OTU deubiquitinase 7A): ISO from ClinVar PMID:25741868
- Scn2a (sodium voltage-gated channel alpha subunit 2): ISO from ClinVar PMID:25741868
- Srcap (Snf2-related CREBBP activator protein): ISO from ClinVar PMID:25741868

Further genes annotated to more specific terms (37):
- Gdi1 (GDP dissociation inhibitor 1)
- Srpk3 (SRSF protein kinase 3)
- Ftsj1 (FtsJ RNA 2'-O-methyltransferase 1)
- Zfp711 (zinc finger protein 711)
- Il1rapl1 (interleukin 1 receptor accessory protein-like 1)
- Clcn4 (Cl-/H+ antiporter 4)
- Rlim (ring finger protein, LIM domain interacting)
- Arhgef6 (Rac/Cdc42 guanine nucleotide exchange factor 6)
- Steep1 (STING1 ER exit protein 1)
- Slitrk2 (SLIT and NTRK-like family, member 2)
- Pak3 (p21 (RAC1) activated kinase 3)
- Smarca1 (SNF2 related chromatin remodeling ATPase 1)
- Zdhhc15 (zDHHC palmitoyltransferase 15)
- Smc1a (structural maintenance of chromosomes 1A)
- Syp (synaptophysin)
- Spta1 (spectrin, alpha, erythrocytic 1)
- Fgd1 (FYVE, RhoGEF and PH domain containing 1)
- Frmpd4 (FERM and PDZ domain containing 4)
- Tspan7 (tetraspanin 7)
- Ptchd1 (patched domain containing 1)
- Usp27x (ubiquitin specific peptidase 27, X-linked)
- Arx (aristaless related homeobox)
- Mecp2 (methyl CpG binding protein 2)
- Ogt (O-linked N-acetylglucosamine (GlcNAc) transferase)
- Kif4a (kinesin family member 4A)
- Usp9x (ubiquitin specific peptidase 9, X-linked)
- Nexmif (neurite extension and migration factor)
- Rps6ka3 (ribosomal protein S6 kinase A3)
- Mid2 (midline 2)
- Brwd3 (bromodomain and WD repeat domain containing 3)
- Aff2 (ALF transcription elongation factor 2)
- Iqsec2 (IQ motif and Sec7 domain ArfGEF 2)
- Acsl4 (acyl-CoA synthetase long-chain family member 4)
- Znf81 (zinc finger protein 81)
- Syn1 (synapsin I)
- Dlg3 (discs large MAGUK scaffold protein 3)
- Klhl15 (kelch-like family member 15)

Disease: non-syndromic intellectual disability
An intellectual disability that is characterized by the absence of associated medical and behavioral signs and symptoms.
Identifier: DOID:0050889
Parent terms: is a intellectual disability
Child terms with annotated genes: non-syndromic X-linked intellectual disability (38)
